Organism: Xenopus tropicalis
Source: Gene Ontology annotations
Aspect: cellular component
Evidence codes: IBA biological aspect of ancestor

Genes annotated directly (2):
- acvr1: part of, IBA
- acvrl1: part of, IBA

GO term: BMP receptor complex
A protein complex that acts as a receptor for bone morphogenetic proteins (BMPs); a homo- or heterodimer of type I and/or type II BMP receptor subunits.
Identifier: GO:0070724
Synonyms: bone morphogenetic protein receptor complex
Parent terms: is a plasma membrane signaling receptor complex
